Positive Regulation of Cell Adhesion (GO:0045785)
Homo sapiens, Enrichr library GO Biological Process 2026

Set type: genes annotated to a Gene Ontology biological process
Resource: http://www.geneontology.org/

Genes (90):
- ADAM8 (ADAM metallopeptidase domain 8)
- ADAM9 (ADAM metallopeptidase domain 9)
- ADGRG1 (adhesion G protein-coupled receptor G1)
- AFDN (afadin, adherens junction formation factor)
- AGR2 (anterior gradient 2, protein disulphide isomerase family member)
- ALOX15 (arachidonate 15-lipoxygenase)
- ARL2 (ARF like GTPase 2)
- ATM (ATM serine/threonine kinase)
- AZU1 (azurocidin 1)
- C1QBP (complement C1q binding protein)
- CCDC80 (coiled-coil domain containing 80)
- CCL21 (C-C motif chemokine ligand 21)
- CCL5 (C-C motif chemokine ligand 5)
- CCR7 (C-C motif chemokine receptor 7)
- CD47 (CD47 molecule)
- CHRD (chordin)
- CIB1 (calcium and integrin binding 1)
- CITED2 (Cbp/p300 interacting transactivator with ED-rich tail 2)
- CXCL12 (C-X-C motif chemokine ligand 12)
- DSG2 (desmoglein 2)
- DUSP26 (dual specificity phosphatase 26)
- ECM2 (extracellular matrix protein 2)
- EDIL3 (EGF like and discoidin domains 3)
- EPB41L4B (erythrocyte membrane protein band 4.1 like 4B)
- EPHA4 (EPH receptor A4)
- ERBB2 (erb-b2 receptor tyrosine kinase 2)
- FBLN2 (fibulin 2)
- FOXC2 (forkhead box C2)
- FRMD5 (FERM domain containing 5)
- FSTL3 (follistatin like 3)
- FUT3 (fucosyltransferase 3 (Lewis blood group))
- FUT7 (fucosyltransferase 7)
- HACD1 (3-hydroxyacyl-CoA dehydratase 1)
- HTN1 (histatin 1)
- HYAL1 (hyaluronidase 1)
- IBSP (integrin binding sialoprotein)
- IL12A (interleukin 12A)
- IL12B (interleukin 12B)
- ITGAV (integrin subunit alpha V)
- JAK2 (Janus kinase 2)
- LAMA1 (laminin subunit alpha 1)
- LAMA2 (laminin subunit alpha 2)
- LAMB1 (laminin subunit beta 1)
- LAMB2 (laminin subunit beta 2)
- LAMC1 (laminin subunit gamma 1)
- LIF (LIF interleukin 6 family cytokine)
- MAGI1 (membrane associated guanylate kinase, WW and PDZ domain containing 1)
- MDK (midkine)
- MEGF10 (multiple EGF like domains 10)
- NCKAP1L (NCK associated protein 1 like)
- NDNF (neuron derived neurotrophic factor)
- NID1 (nidogen 1)
- NODAL (nodal growth differentiation factor)
- NPNT (nephronectin)
- NRG1 (neuregulin 1)
- P2RY12 (purinergic receptor P2Y12)
- P4HB (prolyl 4-hydroxylase subunit beta)
- PDGFB (platelet derived growth factor subunit B)
- PKP1 (plakophilin 1)
- PKP3 (plakophilin 3)
- PPM1F (protein phosphatase, Mg2+/Mn2+ dependent 1F)
- PPP3CA (protein phosphatase 3 catalytic subunit alpha)
- PRKCA (protein kinase C alpha)
- PRKD2 (protein kinase D2)
- PRSS2 (serine protease 2)
- PTPRJ (protein tyrosine phosphatase receptor type J)
- RAC3 (Rac family small GTPase 3)
- RELL2 (RELT like 2)
- RET (ret proto-oncogene)
- RHOD (ras homolog family member D)
- RNASE10 (ribonuclease A family member 10 (inactive))
- SAA1 (serum amyloid A1)
- SFN (stratifin)
- SFRP2 (secreted frizzled related protein 2)
- SIRPG (signal regulatory protein gamma)
- STX3 (syntaxin 3)
- STX4 (syntaxin 4)
- SYK (spleen associated tyrosine kinase)
- TFE3 (transcription factor binding to IGHM enhancer 3)
- TGFB2 (transforming growth factor beta 2)
- TGM2 (transglutaminase 2)
- TMEM102 (transmembrane protein 102)
- TNF (tumor necrosis factor)
- TNFRSF18 (TNF receptor superfamily member 18)
- TNFSF18 (TNF superfamily member 18)
- TPM1 (tropomyosin 1)
- VEGFA (vascular endothelial growth factor A)
- VIT (vitrin)
- YWHAG (tyrosine 3-monooxygenase/tryptophan 5-monooxygenase activation protein gamma)
- ZFHX3 (zinc finger homeobox 3)
